GO term: steroid hormone receptor signaling pathway
Species: Canis lupus familiaris
Database: Gene Ontology annotations
Description: The series of molecular signals mediated by a steroid hormone binding to a receptor.
Identifier: GO:0043401
Synonyms: steroid hormone mediated signalling; steroid hormone-mediated signaling pathway
Parent terms: is a hormone-mediated signaling pathway; part of cellular response to steroid hormone stimulus
Child terms with annotated genes: nuclear receptor-mediated steroid hormone signaling pathway (41)
Aspect: biological process
Evidence codes: IBA biological aspect of ancestor; IEA electronic annotation

Genes annotated directly (1):
- ABHD2 (abhydrolase domain containing 2, acylglycerol lipase): involved in, IBA; IEA

Genes annotated directly: involved in, IEA (5):
ESR1, GPER1, OR51E2, PGR, ZDHHC7

Further genes annotated to more specific terms (35):
- DDX5 (DEAD-box helicase 5)
- WBP2 (WW domain binding protein 2)
- ESRRA (estrogen related receptor alpha)
- NKX3-1 (NK3 homeobox 1)
- POU4F2 (POU class 4 homeobox 2)
- DAXX (death domain associated protein)
- NCOA1 (nuclear receptor coactivator 1)
- PHB1 (prohibitin 1)
- NR3C1 (nuclear receptor subfamily 3 group C member 1)
- ZMIZ1 (zinc finger MIZ-type containing 1)
- SCGB2A2 (secretoglobin family 2A member 2)
- DDX17 (DEAD-box helicase 17)
- RXRG (retinoid X receptor gamma)
- ESRRB (estrogen related receptor beta)
- SAFB (scaffold attachment factor B)
- ESRRG (estrogen related receptor gamma)
- CALCOCO1 (calcium binding and coiled-coil domain 1)
- TMF1 (TATA element modulatory factor 1)
- CCDC62 (coiled-coil domain containing 62)
- UBR5 (ubiquitin protein ligase E3 component n-recognin 5)
- AR (androgen receptor)
- PDE3A (phosphodiesterase 3A)
- UBE3A (ubiquitin protein ligase E3A)
- RXRB (retinoid X receptor beta)
- ESR2 (estrogen receptor 2)
- PAQR7 (progestin and adipoQ receptor family member 7)
- MED1 (mediator complex subunit 1)
- PPARGC1B (PPARG coactivator 1 beta)
- NEDD4 (NEDD4 E3 ubiquitin protein ligase)
- NR3C2 (nuclear receptor subfamily 3 group C member 2)
- PADI2 (peptidyl arginine deiminase 2)
- TRIP4 (thyroid hormone receptor interactor 4)
- RWDD1 (RWD domain containing 1)
- RXRA (retinoid X receptor alpha)
- PAQR8 (progestin and adipoQ receptor family member 8)
